Organism: Danio rerio
Source: Gene Ontology annotations
Aspect: biological process
Evidence codes: IBA biological aspect of ancestor; IDA direct assay; IEA electronic annotation

Genes annotated directly (2):
- sult1st2 (sulfotransferase family 1, cytosolic sulfotransferase 2): acts upstream of or within, IDA PMID:12755695 | involved in, IDA PMID:12755695; IEA
- sult1st3 (sulfotransferase family 1, cytosolic sulfotransferase 3): involved in, IDA PMID:12745256; IEA

Genes annotated directly: involved in, IEA (7):
- ahr1a (aryl hydrocarbon receptor 1a)
- sult1st4 (sulfotransferase family 1, cytosolic sulfotransferase 4)
- sult3st2 (sulfotransferase family 3, cytosolic sulfotransferase 2)
- sult3st1 (sulfotransferase family 3, cytosolic sulfotransferase 1)
- sult1st7 (sulfotransferase family 1, cytosolic sulfotransferase 7)
- sult3st5 (sulfotransferase family 3, cytosolic sulfotransferase 5)
- sult1st9 (sulfotransferase family 1, cytosolic sulfotransferase 9)

Genes annotated directly: involved in, IBA (12):
cyp2aa12, cyp2aa6, cyp2aa8, cyp2j20, cyp2k16, cyp2k18, cyp2k20, cyp2k21, cyp2k6, cyp2r1, cyp2u1, cyp2x7

GO term: xenobiotic metabolic process
The chemical reactions and pathways involving a xenobiotic compound, a compound foreign to the organism exposed to it. It may be synthesized by another organism (like ampicilin) or it can be a synthetic chemical.
Identifier: GO:0006805
Synonyms: xenobiotic metabolism
Parent terms: is a metabolic process; part of cellular response to xenobiotic stimulus
